Transcription factor: ZNF540 (zinc finger protein 540)
Species: Homo sapiens
Database: ChEA3 tissue library, other lower GI
Content: genes co-expressed with the factor in samples of this tissue

Co-expressed genes (300):
RP11-64D22.1, VAMP4, RP11-526D8.11, DYNLT2, ARL6, TRMT13, ELOCP19, CTD-2623N2.3, RP11-110I1.5, IMPG1, TRIM60P18, SLC22A16, AC069282.6, DCAF17, TLCD4-RWDD3, OSTCP1, AC008914.1, RP3-468K18.6, ZNF595, RP11-724O16.1, TAS2R20, NOXRED1, ZNF10, RP11-517P14.7, MIER1,
CTD-2062F14.2, ARL13A, RP11-255H23.5, MTERF3, FAM76B, RP11-397J20.1, LRRC39, FPGT, PAIP1P1, LIG4, RBAK, RP11-814E24.3, AC008746.5, RP13-210D15.8, METTL4, PP2D1, RP3-382I10.7, GLMN, SLC25A36, ZNF670, RP11-242D8.2, NR2C1, SNRNP48, VN1R83P, RBM45,
MAGOH2P, NXT2, RP11-488L18.4, ERI2, SMIM13, RP11-611L7.2, RP11-458F8.1, MBLAC2, CCDC82, RP11-258C19.4, FASTKD3, IGIP, ZNF204P, PRPF40A, KLHDC1, EFCAB7, FAR1, MICU2, PDIK1L, SCRN3, G2E3, CTB-16J4.1, SMC5, ZNF726, ZRANB2,
AC007000.10, CARF, CBR4, TTC14, SLC68A2P, C2orf69, TGDS, ZDHHC17, CTD-2561J22.2, FGFR1OP2, POLI, CALM2P2, DCD, RP11-454L9.2, SRSF10, CTD-3105H18.4, RANP4, ALG6, RP11-536L3.4, BBS10, RP11-366M4.11, POLR2KP1, BNIP3P17, EIF4EP1, GOLGA8J,
TIAL1, SLC25A40, GTF2H2C_2, FRG1GP, RUNDC3B, TAS2R6P, MTND4P23, PAX6, ZNF326, CATSPERE, FOXD4L5, MTATP6P26, AC026348.1, RP11-603J24.9, RP11-585F1.6, FMR1, ETAA1, VCPKMT, ZBTB33, ZBTB6, PPP1CB, ZNF878, ATG4C, IFT80, AACSP1,
TRNT1, NMD3P1, PEX3, SPATA2P1, RP11-478C6.6, UFM1, TIGD7, RP4-800G7.3, TRUB1, RP1-7G5.5, MTND5P28, RP11-295H24.3, CCNC, AC087350.1, MYSM1, ZNF197, ADAT2, PDE6C, CTC-493P15.2, SLC10A5, ZNF572, GTF2A1, CTAGE7P, RP11-562I5.1, ZNF92,
PNISR, SPDYA, FAM199X, THOC1, CHIC1, RNFT1, TAF5, PRPF39, CLHC1, ENPP5, TMEM232, RCOR3, U2SURP, TTC32, ZNF354A, RP11-30L15.4, EIF3EP1, TRAPPC13, ORC2, B3GLCT, VPS26A, BMS1P16, DPY19L2P4, BMI1, PHEX,
CGGBP1, SFPQ, RP11-326C3.16, GTF2IP9, MTND6P21, CUL5, INSL4, FBXO11, ZNF816-ZNF321P, SEPSECS, PCNP, RP11-586E1.1, RP11-562I5.2, EIF1AX, YIPF6, CHORDC1, ZFP2, STAM2, C4orf33, AP1S2, UBE2K, NAA16, SMIM17, CCNJ, ZNF182,
GXYLT1, CTD-2331H12.5, TVP23B, ZNF107, VN1R81P, DUS4L, EMC2, CTA-246H3.11, ACTR2, ZBTB26, FRG1DP, RP11-678L1.1, FAM8A1, SYCP2, ZNF680, ZNF354C, B3GALNT1, BCLAF1, AC079753.4, UBE2E1, CEPT1, YAP1, SCOC, ZNF770, ZNF781,
CLK1, RPL31P52, ZNF799, FCF1P2, ZNF721, CH17-258A22.4, GNPDA2, ZHX1, DIMT1, TMEM184C, SPCS3, PURB, UBA5, STXBP3, RP11-311P8.2, NFYB, PPWD1, MBTD1, LYSMD3, RP11-1365D11.1, RWDD4, DDX6, LRRC70, TAF1A, SNRPGP14,
ACTR6, INTS2, PTGES3P2, NRG4, SOCS5P4, CTD-2124B8.2, PRPS1P2, LRTM1, NAPB, LRRC40, ZNF597, LRIT3, RP11-728K20.1, USPL1, YWHAZP4, PMP2, SIRT1, DCUN1D4, GPR135, RRH, FXR1, CCNE2, HNRNPH1, RP11-382D8.3, SMC6,
TRA2A, GABPA, COPS2, AL354822.1, DNAJB14, TAS2R10, HNRNPA3P12, OCLM, SNX16, RP11-167N4.4, MAP10, MT-ATP8, RP11-574M7.1, WDR5B, RFX3, RCHY1, CCNT1, SOCS4, ERVFRD-3, TSSK4, MSTN, ING3, DNAJC25-GNG10, AP1AR, TRMT1L
